Organism: Homo sapiens
Source: Enrichr library COMPARTMENTS Curated 2025
Set type: proteins located in a subcellular compartment
Resource: https://compartments.jensenlab.org/Search

Genes (36):
ERCC3, SWSAP1, ERCC1, NHEJ1, ASCC1, BRCA1, XPA, ASCC2, XPC, ATP23, CETN2, DCLRE1C, PHF21A, KDM1A, MSH6, PMS2, PMS1, XRCC5, MSH3, LIG4, PAXX, MSH2, ATM, PRKDC, FANCI,
RAD23B, XRCC4, FANCD2, MLH1, ZSWIM7, ERCC4, RCOR1, XRCC6, ASCC3, PALB2, BRCA2

Set: DNA REPAIR COMPLEX
